GOMF_INTERLEUKIN_1_BINDING
Mus musculus, MSigDB 2026.2.Mm, GO molecular function

interleukin-1 binding

Exact source: GO:0019966

Members (7):
Nlrp2, Trim16, Il1r1, A2m, Il1rn, Il1r2, Hax1
